neuromast
Danio rerio, Alliance of Genome Resources curated wild-type expression

Volcano-shaped lateral line sensory organ located in characteristic positions within the skin epithelium and containing hair cells and their support elements. (Also see Anatomical Atlas entry for lateral line by T. Whitfield.)

Identifier: ZFA:0000243
Synonyms: lateral line neuromast; lateral line organ; neuromasts
Parent terms: is a anatomical entity; is a anatomical cluster; part of lateral line system
Child terms with annotated genes: mandibular lateral line neuromast (10); otic lateral line neuromast (13); infraorbital lateral line neuromast (11); opercular lateral line neuromast (9); middle lateral line neuromast (10); posterior lateral line neuromast (85); occipital lateral line neuromast (11); supraorbital lateral line neuromast (11); anterior lateral line neuromast (34); dorsal lateral line neuromast (1); anterior-posterior polarized neuromast (6); neuromast mantle cell (12); neuromast support cell (25); neuromast hair cell (49)
Aspect: zebrafish anatomy

Genes expressed here (305):
- abcf2a: (Larval:Day 5, RNA in situ) PMID:24706903
- abhd12: (Larval:Day 5, RNA in situ) PMID:27890673
- ak8: (Pharyngula:High-pec, RNA in situ); (Hatching:Long-pec, RNA in situ)
- ankrd45: (Hatching:Long-pec, RNA in situ); (Pharyngula:High-pec, RNA in situ)
- anos1a: (Pharyngula:Prim-15, immunohistochemistry) PMID:18585376; (Pharyngula:Prim-25, RNA in situ) PMID:18585376; 1 more
- anos1b: (Pharyngula:Prim-15, immunohistochemistry) PMID:18585376
- anxa5a: (Larval:Protruding-mouth, RNA in situ) PMID:26494580
- apoeb: (Larval:Day 4, RNA in situ) PMID:9238027
- atoh1a: (Larval:Day 5, RNA in situ) PMID:32352377; (Larval:Day 5, RNA in situ) PMID:18305259; 4 more
- atp1b1a: (Pharyngula:High-pec, RNA in situ); (Hatching:Long-pec, RNA in situ)
- atp2b1a: (Hatching:Long-pec, RNA in situ); (Pharyngula:High-pec, RNA in situ); 1 more
- bach1b: (Larval:Protruding-mouth, RNA in situ) PMID:26992035; (Larval:Day 4, RNA in situ) PMID:26992035
- baiap2l2b: (Larval:Protruding-mouth, RNA in situ) PMID:26494580
- bdnf: (Hatching:Long-pec, RNA in situ) PMID:24588510; (Hatching:Long-pec, RNA in situ); 5 more
- bmp5: (Larval:Day 5, RNA in situ) PMID:24706903
- brinp1: (Hatching:Long-pec, RNA in situ) PMID:25981450; (Larval:Protruding-mouth, RNA in situ) PMID:25981450
- cabp2b: (Larval:Protruding-mouth, RNA in situ) PMID:23341937
- cadm4: (Pharyngula:High-pec, RNA in situ); (Hatching:Long-pec, RNA in situ); 1 more
- calm1a: (Hatching:Long-pec, RNA in situ); (Pharyngula:High-pec, RNA in situ)
- calm1b: (Hatching:Long-pec, expression assay); (Pharyngula:High-pec, expression assay)
- calm2b: (Pharyngula:High-pec, RNA in situ); (Hatching:Long-pec, RNA in situ)
- canx: (Pharyngula:High-pec, RNA in situ) PMID:23873374; (Larval:Day 6, RNA in situ) PMID:23873374; 6 more
- cd164l2: (Larval:Protruding-mouth, RNA in situ) PMID:26494580
- cd37: (Larval:Protruding-mouth, RNA in situ) PMID:26494580
- cd9a: (Pharyngula:Prim-25, RNA in situ) PMID:34847198
- cd9b: (Pharyngula:Prim-25, RNA in situ) PMID:34847198; (Pharyngula:High-pec, RNA in situ); 1 more
- cdh2: (Pharyngula:Prim-15, RNA in situ) PMID:17279575; (Pharyngula:High-pec, RNA in situ) PMID:17279575; 1 more
- cdh23: (Larval:Day 6, RT-PCR) PMID:22875945; (Larval:Day 5, RT-PCR) PMID:25114259; 2 more
- cdkn1bb: (Larval:Day 5, RNA in situ) PMID:24706903
- cdkn1ca: (Larval:Day 5, RNA in situ) PMID:24706903
- cgnb: (Pharyngula:High-pec, RNA in situ); (Hatching:Long-pec, RNA in situ)
- chrna7a: (Larval:Protruding-mouth, RNA in situ) PMID:32948826; (Larval:Day 6, RNA in situ) PMID:32948826
- chrna9a: (Larval:Protruding-mouth, RNA in situ) PMID:26494580
- cldn3c: (Larval:Protruding-mouth, RNA in situ)
- cldn7b: (Pharyngula:Prim-25, RNA in situ); (Hatching:Long-pec, RNA in situ); 2 more
- cldn8.1: (Segmentation:26+ somites, RNA in situ); (Pharyngula:Prim-5, RNA in situ); 3 more
- cldnb: (Pharyngula:Prim-25, RNA in situ); (Pharyngula:Prim-15, RNA in situ); 3 more
- clic2: (Larval:Day 5, RNA in situ) PMID:24706903
- clrn1: (Larval:Day 5, RNA in situ) PMID:24045267; (Larval:Protruding-mouth, RNA in situ) PMID:24045267; 1 more
- col17a1b: (Hatching:Long-pec, RNA in situ) PMID:26786512; (Hatching:Long-pec, RNA in situ) PMID:20670682
- col4a5: (Hatching:Long-pec, RNA in situ); (Pharyngula:High-pec, RNA in situ)
- cpm: (Segmentation:26+ somites, RNA in situ); (Pharyngula:Prim-5, RNA in situ); 5 more
- cst14a.2: (Hatching:Long-pec, RNA in situ); (Pharyngula:High-pec, RNA in situ)
- ctbp2l: (Larval:Day 5, immunohistochemistry) PMID:33979209; (Larval:Day 4, immunohistochemistry) PMID:33979209; 2 more
- ctnnb2: (Larval:Protruding-mouth, RNA in situ) PMID:24642408; (Larval:Day 5, RNA in situ) PMID:24642408; 1 more
- cxcr4b: (Hatching:Long-pec, RNA in situ); (Pharyngula:Prim-5, RNA in situ); 3 more
- cyyr1: (Larval:Protruding-mouth, RNA in situ)
- dkk2: (Pharyngula:Prim-25, RNA in situ) PMID:23891113; (Hatching:Long-pec, RNA in situ) PMID:24642408
- dla: (Larval:Day 5, RNA in situ) PMID:18305259
- dld: (Larval:Day 5, RNA in situ) PMID:24706903
- dlx4b: (Pharyngula:Prim-5, RNA in situ); (Segmentation:26+ somites, RNA in situ); 1 more
- dmxl2: (Larval:Day 6, RT-PCR) PMID:22875945
- dnaaf3: (Hatching:Pec-fin, RNA in situ) PMID:22387996
- dnajb11: (Hatching:Long-pec, RNA in situ); (Pharyngula:High-pec, RNA in situ)
- dnajc5b: (Larval:Protruding-mouth, RNA in situ) PMID:26494580
- dnase1l4.1: (Pharyngula:Prim-15, RNA in situ); (Pharyngula:Prim-5, RNA in situ); 3 more
- dnmbp: (Larval:Protruding-mouth, RNA in situ) PMID:26895965
- drd1b: (Adult, RT-PCR) PMID:26674873
- dre-mir-183: (Larval:Days 7-13, RNA in situ) PMID:15919954; (Larval:Protruding-mouth, RNA in situ) PMID:15919954; 3 more
- dre-mir-96 (microRNA 96): (Larval:Day 5, RNA in situ) PMID:15919954; (Larval:Day 5, RNA in situ) PMID:27450238
- dusp14: (Hatching:Long-pec, RNA in situ) PMID:35401113
- dym: (Larval:Day 5, RNA in situ) PMID:21280149
- eef1a1l1: (Hatching:Long-pec, RNA in situ)
- efcc1: (Larval:Day 5, RNA in situ) PMID:24706903
- efhc2: (Larval:Protruding-mouth, RNA in situ) PMID:30349665
- ehd1a: (Larval:Protruding-mouth, immunohistochemistry) PMID:25686250
- ehd1b: (Larval:Protruding-mouth, immunohistochemistry) PMID:25686250
- ehd3: (Larval:Protruding-mouth, immunohistochemistry) PMID:25686250
- eif4a1a: (Larval:Day 5, RNA in situ) PMID:24706903
- elf3 (E74 like ETS transcription factor 3): (Larval:Day 4, RNA in situ) PMID:36383615
- eml2: (Segmentation:20-25 somites, RNA in situ); (Segmentation:26+ somites, RNA in situ); 3 more
- epcam: (Hatching:Long-pec, RNA in situ) PMID:21084119; (Hatching:Long-pec, RNA in situ) PMID:19609345; 3 more
- esr2a: (Larval:Day 4, RNA in situ) PMID:19289112; (Juvenile:Days 30-44, RNA in situ) PMID:16929533; 1 more
- etv4: (Larval:Protruding-mouth, RNA in situ) PMID:24642408; (Pharyngula:High-pec, RNA in situ); 9 more
- eya1: (Pharyngula:Prim-15, RNA in situ) PMID:15629703; (Pharyngula:Prim-15, RNA in situ) PMID:20956555; 15 more
- eya4: (Pharyngula:Prim-25, RNA in situ) PMID:15735644; (Larval:Protruding-mouth, RNA in situ) PMID:15735644; 1 more
- fgf10a: (Larval:Day 5, RNA in situ) PMID:30681411; (Hatching:Long-pec, RNA in situ) PMID:24642408; 1 more
- fgf10b: (Larval:Day 5, RNA in situ) PMID:30681411
- fgf3: (Hatching:Long-pec, RNA in situ) PMID:24642408; (Larval:Day 5, RNA in situ) PMID:30681411; 1 more
- fgfr1a: (Larval:Protruding-mouth, RNA in situ) PMID:23850987; (Hatching:Long-pec, RNA in situ) PMID:24642408; 3 more
- fgfr1b: (Pharyngula:Prim-15, RNA in situ) PMID:30122631; (Larval:Day 5, RNA in situ) PMID:30681411; 1 more
- fgfr2: (Larval:Day 5, RNA in situ) PMID:30681411
- flot2a: (Hatching:Pec-fin, RNA in situ) PMID:15690489
- fndc7rs4: (Larval:Day 5, RNA in situ) PMID:30681411
- fosab (Fos proto-oncogene, AP-1 transcription factor subunit b): (Hatching:Long-pec, RNA in situ) PMID:36077499
- foxj1a: (Larval:Day 4, RNA in situ) PMID:34610312
- foxj1b: (Larval:Day 4, RNA in situ) PMID:34610312
- fut9b.1: (Larval:Protruding-mouth, RNA in situ) PMID:41097001; (Segmentation:26+ somites, RNA in situ); 6 more
- fzd7b: (Larval:Day 5, RNA in situ) PMID:24706903; (Pharyngula:Prim-15, RNA in situ) PMID:23349976; 2 more
- fzd8a: (Larval:Day 5, RNA in situ) PMID:24706903
- g3bp1: (Larval:Day 5, RNA in situ) PMID:24706903
- galnt6: (Hatching:Long-pec, RNA in situ); (Pharyngula:High-pec, RNA in situ)
- gapdh: (Larval:Day 5, RT-PCR) PMID:22073277; (Adult, RT-PCR) PMID:26674873
- gas2l3: (Pharyngula:High-pec, RNA in situ); (Hatching:Long-pec, RNA in situ)
- gdf10a: (Pharyngula:High-pec, RNA in situ); (Hatching:Long-pec, RNA in situ)
- gfi1aa: (Segmentation:26+ somites, RNA in situ); (Pharyngula:High-pec, RNA in situ); 5 more
- gfi1ab: (Adult, RNA in situ) PMID:16949838
- glulb: (Hatching:Long-pec, RNA in situ) PMID:30199544; (Hatching:Long-pec, RNA in situ); 7 more
- glulc: (Larval:Day 5, RNA in situ) PMID:24706903
- gmds: (Pharyngula:High-pec, RNA in situ); (Larval:Protruding-mouth, RNA in situ) PMID:34400136; 1 more
- gnb1a: (Larval:Protruding-mouth, RNA in situ) PMID:24201188; (Larval:Protruding-mouth, RNA in situ); 1 more
- gnb1b (G protein subunit beta 1b): (Larval:Protruding-mouth, RNA in situ) PMID:24201188
- gnb4a (G protein subunit beta 4a): (Larval:Protruding-mouth, RNA in situ) PMID:24201188
- gnb4b: (Larval:Protruding-mouth, RNA in situ) PMID:24201188
- gpa33a: (Pharyngula:High-pec, RNA in situ); (Pharyngula:Prim-15, RNA in situ); 2 more
- gpc4 (glypican 4): (Pharyngula:Prim-15, RNA in situ) PMID:27640326
- gpr37b: (Larval:Day 5, RNA in situ) PMID:24706903
- gpx1a (glutathione peroxidase 1a): (Hatching:Long-pec, RNA in situ); (Pharyngula:High-pec, RNA in situ)
- gpx1b: (Segmentation:20-25 somites, RNA in situ); (Segmentation:26+ somites, RNA in situ); 5 more
- gsdmea: (Larval:Day 5, RNA in situ) PMID:24706903
- gsnb: (Hatching:Long-pec, RNA in situ)
- hcn5: (Larval:Protruding-mouth, RNA in situ) PMID:26494580
- hdac3: (Pharyngula:Prim-15, RNA in situ) PMID:26395281
- hddc3: (Pharyngula:High-pec, RNA in situ); (Hatching:Long-pec, RNA in situ)
- her4.1: (Larval:Protruding-mouth, RNA in situ) PMID:24642408; (Hatching:Long-pec, RNA in situ) PMID:24642408; 2 more
- her8a: (Pharyngula:Prim-25, RNA in situ) PMID:38850245
- hk2: (Larval:Day 5, RNA in situ) PMID:24706903
- hmgb1a: (Hatching:Long-pec, RNA in situ) PMID:20804857
- hmgb2a: (Hatching:Long-pec, RNA in situ) PMID:20804857
- hmgb2b: (Hatching:Long-pec, RNA in situ) PMID:20804857
- hmx2: (Hatching:Long-pec, RNA in situ) PMID:33077489; (Pharyngula:Prim-25, RNA in situ) PMID:33077489; 1 more
- hmx3a: (Pharyngula:Prim-25, RNA in situ) PMID:33077489; (Pharyngula:High-pec, RNA in situ) PMID:33077489
- hnrnpaba: (Larval:Protruding-mouth, RNA in situ); (Hatching:Long-pec, RNA in situ)
- hopx: (Hatching:Long-pec, RNA in situ); (Pharyngula:High-pec, RNA in situ); 5 more
- hoxb4a: (Pharyngula:Prim-5, RNA in situ) PMID:18627100
- hsd20b2: (Larval:Day 4, RNA in situ) PMID:22061621
- hsp90b1: (Pharyngula:High-pec, RNA in situ); (Hatching:Long-pec, RNA in situ)
- hspa5: (Pharyngula:High-pec, RNA in situ); (Pharyngula:Prim-25, RNA in situ); 2 more
- idh1: (Pharyngula:High-pec, RNA in situ); (Hatching:Long-pec, RNA in situ)
- ift70: (Hatching:Long-pec, RNA in situ) PMID:17761526
- il11b: (Larval:Day 5, RNA in situ) PMID:24706903
- insm1a: (Larval:Protruding-mouth, RNA in situ) PMID:28824372; (Hatching:Long-pec, RNA in situ) PMID:28824372; 1 more
- iqgap3: (Hatching:Long-pec, RNA in situ) PMID:26286209; (Larval:Day 5, RNA in situ) PMID:26286209
- irf7: (Hatching:Long-pec, RNA in situ) PMID:34779143; (Larval:Protruding-mouth, RNA in situ) PMID:34779143
- itga3b: (Hatching:Long-pec, RNA in situ) PMID:20419147
- junba: (Larval:Day 5, RNA in situ) PMID:24706903
- khdrbs1a: (Larval:Protruding-mouth, RNA in situ) PMID:29354154; (Larval:Protruding-mouth, RNA in situ); 2 more
- kitb: (Segmentation:20-25 somites, RNA in situ); (Pharyngula:Prim-15, RNA in situ); 5 more
- klf17: (Hatching:Long-pec, RNA in situ) PMID:26506092; (Pharyngula:Prim-5, RNA in situ); 4 more
- klf2a: (Larval:Protruding-mouth, RNA in situ) PMID:26506092; (Larval:Day 4, RNA in situ) PMID:26506092; 1 more
- klf4: (Larval:Day 5, RNA in situ) PMID:24642408
- lad1: (Larval:Day 5, RNA in situ) PMID:24706903
- lef1: (Hatching:Long-pec, RNA in situ) PMID:24642408; (Larval:Day 5, RNA in situ) PMID:24706903
- lgr6: (Larval:Days 7-13, RNA in situ) PMID:23509277; (Larval:Protruding-mouth, RNA in situ) PMID:23509277
- lhfpl5b (LHFPL tetraspan subfamily member 5b): (Hatching:Long-pec, RNA in situ) PMID:32009898
- lima1a: (Larval:Day 5, RNA in situ) PMID:24706903
- lman2la: (Hatching:Long-pec, immunohistochemistry) PMID:18712783
- lmln: (Larval:Protruding-mouth, immunohistochemistry) PMID:23422038
- loxhd1b: (Larval:Day 5, RNA in situ) PMID:41071356
- lpla: (Larval:Day 4, RNA in situ) PMID:24905963; (Larval:Day 5, RNA in situ) PMID:24905963
- lyn: (Larval:Protruding-mouth, RNA in situ) PMID:22101434
- mgat5: (Larval:Day 5, RNA in situ) PMID:27795824
- mindy4b (MINDY family member 4B): (Larval:Protruding-mouth, RNA in situ) PMID:26494580
- mir141: (Larval:Protruding-mouth, RNA in situ) PMID:25036163
- mir200a: (Larval:Protruding-mouth, RNA in situ) PMID:15919954; (Larval:Day 5, RNA in situ) PMID:15919954
- mir200b: (Larval:Protruding-mouth, RNA in situ) PMID:19332888
- mmp14b: (Larval:Day 5, RNA in situ) PMID:18423448
- morn3: (Pharyngula:High-pec, RNA in situ); (Hatching:Long-pec, RNA in situ)
- mpzl2b: (Pharyngula:High-pec, RNA in situ); (Hatching:Long-pec, RNA in situ)
- mrps11: (Pharyngula:High-pec, RNA in situ); (Pharyngula:Prim-25, RNA in situ); 5 more
- mrps33: (Pharyngula:Prim-15, RNA in situ); (Pharyngula:High-pec, RNA in situ); 2 more
- muc5.7 (mucin5.7): (Hatching:Long-pec, RNA in situ); (Pharyngula:Prim-25, RNA in situ); 5 more
- mycb: (Larval:Protruding-mouth, RNA in situ) PMID:17553562
- mycla: (Larval:Protruding-mouth, RNA in situ) PMID:17553562
- myclb: (Larval:Protruding-mouth, RNA in situ) PMID:17553562
- mycn (MYCN proto-oncogene, bHLH transcription factor): (Hatching:Long-pec, RNA in situ) PMID:17553562; (Larval:Day 5, RNA in situ) PMID:32352377; 1 more
- myo15ab: (Larval:Protruding-mouth, RNA in situ) PMID:26494580
- myo1ha: (Larval:Protruding-mouth, RNA in situ) PMID:26494580
- myo7aa: (Larval:Day 5, RNA in situ) PMID:24698764
- nap1l1: (Larval:Protruding-mouth, RNA in situ) PMID:31669493
- ncapg (non-SMC condensin I complex, subunit G): (Larval:Day 5, RNA in situ) PMID:19586528
- negaly6: (Hatching:Long-pec, RNA in situ) PMID:25586305; (Larval:Day 5, RNA in situ) PMID:25586305; 2 more
- neurog1: (Larval:Protruding-mouth, RNA in situ) PMID:19289112
- nfkbiaa: (Hatching:Long-pec, RNA in situ); (Pharyngula:High-pec, RNA in situ); 2 more
- nkx3-2: (Pharyngula:High-pec, RNA in situ); (Hatching:Long-pec, RNA in situ)
- nlrc3: (Larval:Day 5, RNA in situ) PMID:24706903
- notch3: (Larval:Day 5, RNA in situ) PMID:18305259; (Larval:Day 5, RNA in situ) PMID:24706903; 3 more
- nqo1: (Larval:Day 4, RNA in situ) PMID:32889095; (Hatching:Long-pec, RNA in situ) PMID:32889095; 4 more
- nr4a1: (Pharyngula:High-pec, RNA in situ); (Hatching:Long-pec, RNA in situ)
- nr6a1a (nuclear receptor subfamily 6, group A, member 1a): (Larval:Protruding-mouth, RNA in situ) PMID:41733738
- nr6a1b: (Larval:Protruding-mouth, RNA in situ) PMID:41733738
- nsfa (N-ethylmaleimide-sensitive factor a): (Larval:Day 5, RT-PCR) PMID:22073277
- nsfb: (Larval:Day 5, RT-PCR) PMID:22073277
- numb (NUMB endocytic adaptor protein): (Larval:Day 5, RNA in situ) PMID:24706903
- nup133: (Larval:Protruding-mouth, RNA in situ) PMID:30894603
- oclnb: (Pharyngula:High-pec, RNA in situ); (Hatching:Long-pec, RNA in situ)
- odc1 (ornithine decarboxylase 1): (Larval:Day 5, RNA in situ) PMID:27351484
- ofd1: (Larval:Protruding-mouth, RNA in situ) PMID:18971206
- otofa: (Pharyngula:Prim-15, RNA in situ); (Pharyngula:Prim-25, RNA in situ); 3 more
- otofb: (Larval:Protruding-mouth, RNA in situ) PMID:26494580; (Larval:Protruding-mouth, RNA in situ) PMID:33979209
- ovol1a: (Hatching:Long-pec, RNA in situ); (Pharyngula:High-pec, RNA in situ)
- oxr1b: (Larval:Protruding-mouth, RNA in situ) PMID:34111665
- pabpc1b: (Hatching:Long-pec, RNA in situ); (Pharyngula:High-pec, RNA in situ); 2 more
- pacsin3: (Pharyngula:High-pec, RNA in situ); (Hatching:Long-pec, RNA in situ)
- pcdh15a: (Larval:Day 4, RNA in situ) PMID:15634702
- pcna: (Larval:Day 5, RNA in situ) PMID:19586528
- pcsk5a: (Pharyngula:Prim-25, RNA in situ) PMID:20882679
- pdia6: (Pharyngula:High-pec, RNA in situ); (Hatching:Long-pec, RNA in situ)
- pho: (Hatching:Long-pec, RNA in situ) PMID:19381250
- pi4kb: (Larval:Protruding-mouth, RNA in situ) PMID:33358778
- pkd1a: (Larval:Protruding-mouth, RNA in situ) PMID:28271061; (Pharyngula:Prim-15, RNA in situ) PMID:28271061; 2 more
- plcd1b: (Hatching:Long-pec, RNA in situ); (Pharyngula:Prim-5, RNA in situ); 5 more
- prkaa1: (Pharyngula:Prim-25, RNA in situ); (Segmentation:20-25 somites, RNA in situ); 3 more
- prnpa: (Larval:Protruding-mouth, RNA in situ) PMID:15654888
- prnprs3: (Larval:Protruding-mouth, RNA in situ) PMID:15654888; (Larval:Days 7-13, RNA in situ) PMID:15654888; 2 more
- prr15la: (Hatching:Long-pec, RNA in situ); (Pharyngula:High-pec, RNA in situ); 2 more
- prss60.2: (Pharyngula:High-pec, RNA in situ); (Segmentation:20-25 somites, RNA in situ); 5 more
- ptbp1b: (Pharyngula:Prim-25, RNA in situ); (Pharyngula:Prim-15, RNA in situ); 2 more
- ptmab (prothymosin alpha b): (Hatching:Long-pec, RNA in situ) PMID:18351673
- ptp4a2b: (Larval:Day 5, RNA in situ) PMID:24706903
- ptprfa: (Larval:Protruding-mouth, RNA in situ) PMID:11731262
- pvalb8: (Larval:Protruding-mouth, RNA in situ) PMID:17961207
- rapgef3 (Rap guanine nucleotide exchange factor (GEF) 3): (Larval:Day 5, RNA in situ) PMID:24706903
- rbl2: (Larval:Day 5, RNA in situ) PMID:24706903
- rlbp1b: (Pharyngula:High-pec, RNA in situ); (Hatching:Long-pec, RNA in situ)
- rltgr: (Larval:Protruding-mouth, immunohistochemistry) PMID:29044184; (Larval:Days 7-13, immunohistochemistry) PMID:29044184; 3 more
- rnf128a: (Hatching:Long-pec, RNA in situ); (Pharyngula:High-pec, RNA in situ)
- robo3: (Hatching:Long-pec, RNA in situ); (Pharyngula:High-pec, RNA in situ)
- rorb: (Pharyngula:Prim-25, RNA in situ); (Adult, RNA in situ) PMID:16949838; 8 more
- ruvbl1: (Hatching:Pec-fin, immunohistochemistry) PMID:29113992
- s100s: (Hatching:Long-pec, RNA in situ); (Pharyngula:High-pec, RNA in situ); 1 more
- s100t (S100 calcium binding protein T): (Larval:Day 5, RNA in situ) PMID:18275604; (Larval:Day 5, RNA in situ) PMID:32352377; 7 more
- sb:cb122: (Hatching:Long-pec, RNA in situ); (Pharyngula:High-pec, RNA in situ)
- sb:cb258 (sb:cb258): (Hatching:Long-pec, RNA in situ); (Pharyngula:Prim-25, RNA in situ); 2 more
- scn1bb: (Larval:Day 5, immunohistochemistry) PMID:19020043
- sdf2l1: (Hatching:Long-pec, RNA in situ); (Pharyngula:High-pec, RNA in situ)
- sephs3: (Pharyngula:Prim-5, RNA in situ) PMID:20882679
- septin15: (Larval:Protruding-mouth, immunohistochemistry) PMID:24496452
- sh2b1: (Hatching:Long-pec, RNA in situ) PMID:40915553
- sh3bgr: (Larval:Protruding-mouth, RNA in situ) PMID:27233781; (Larval:Day 4, RNA in situ) PMID:27233781
- sh3bgrl: (Larval:Protruding-mouth, RNA in situ) PMID:27233781
- sh3bgrl2: (Larval:Protruding-mouth, RNA in situ) PMID:27233781
- sh3bgrl3: (Larval:Protruding-mouth, RNA in situ) PMID:27233781
- shisa2a: (Pharyngula:Prim-25, RNA in situ); (Pharyngula:Prim-5, RNA in situ); 5 more
- shtn1: (Pharyngula:Prim-25, RNA in situ) PMID:31434971
- shtn3: (Pharyngula:Prim-25, RNA in situ) PMID:31434971
- si:ch211-153b23.5: (Pharyngula:Prim-15, RNA in situ); (Pharyngula:High-pec, RNA in situ); 2 more
- si:ch73-261i21.5: (Larval:Day 5, RNA in situ) PMID:30681411
- six1b: (Larval:Protruding-mouth, RNA in situ) PMID:17035528
- slc17a7a: (Larval:Protruding-mouth, RNA in situ) PMID:18305245
- slc17a8: (Larval:Day 5, RT-PCR) PMID:25114259; (Larval:Day 5, immunohistochemistry) PMID:18305245; 1 more
- slc1a3b: (Larval:Protruding-mouth, RNA in situ) PMID:20429920
- slc26a3.1: (Larval:Days 7-13, RNA in situ) PMID:19801433
- slc35h1: (Larval:Day 5, RNA in situ) PMID:24706903
- slc4a1b: (Larval:Protruding-mouth, RNA in situ) PMID:25679789; (Larval:Day 4, immunohistochemistry) PMID:25679789
- slc4a2b: (Hatching:Long-pec, RNA in situ) PMID:33044947
- slmapb: (Pharyngula:High-pec, RNA in situ); (Hatching:Long-pec, RNA in situ)
- smpx: (Larval:Day 4, immunohistochemistry) PMID:38570547; (Larval:Protruding-mouth, immunohistochemistry) PMID:38570547; 1 more
- sost: (Larval:Day 5, RNA in situ) PMID:30681411
- soul2: (Pharyngula:High-pec, RNA in situ); (Pharyngula:Prim-25, RNA in situ); 2 more
- soul4: (Hatching:Pec-fin, RNA in situ) PMID:21440679; (Pharyngula:Prim-25, RNA in situ) PMID:21440679; 1 more
- sox2: (Larval:Day 5, RNA in situ) PMID:24706903; (Pharyngula:Prim-5, RNA in situ) PMID:17443814; 8 more
- sox21a: (Larval:Day 4, RNA in situ) PMID:21492149; (Pharyngula:Prim-25, RNA in situ) PMID:25044975
- sox3: (Larval:Protruding-mouth, RNA in situ)
- spint1a: (Pharyngula:High-pec, RNA in situ); (Hatching:Long-pec, RNA in situ) PMID:17728346; 1 more
- spry1: (Larval:Day 5, RNA in situ) PMID:18729221
- spry2: (Larval:Day 5, RNA in situ) PMID:30681411
- spry4: (Larval:Day 6, immunohistochemistry) PMID:27351484
- sqstm1: (Hatching:Long-pec, RNA in situ); (Pharyngula:High-pec, RNA in situ); 2 more
- srsf5a: (Larval:Protruding-mouth, RNA in situ) PMID:28934490
- stard15: (Larval:Protruding-mouth, RNA in situ) PMID:26494580
- stat3 (signal transducer and activator of transcription 3 (acute-phase response factor)): (Hatching:Long-pec, RNA in situ); (Larval:Day 5, RNA in situ) PMID:24706903; 1 more
- stm: (Pharyngula:Prim-25, RNA in situ); (Pharyngula:Prim-15, RNA in situ)
- strc1: (Larval:Protruding-mouth, RNA in situ) PMID:26494580
- tcea3: (Larval:Day 5, RNA in situ) PMID:24706903
- tcf7l1b: (Pharyngula:Prim-15, RNA in situ) PMID:21862556
- tcf7l2: (Larval:Day 5, RNA in situ) PMID:24706903
- tekt1: (Pharyngula:High-pec, RNA in situ); (Hatching:Long-pec, RNA in situ)
- tekt3: (Larval:Day 5, RNA in situ) PMID:40243732; (Larval:Protruding-mouth, RNA in situ) PMID:40243732; 1 more
- terf2: (Larval:Protruding-mouth, RT-PCR) PMID:28437249
- tfap2a: (Hatching:Long-pec, RNA in situ); (Pharyngula:High-pec, RNA in situ)
- thoc1: (Larval:Protruding-mouth, RNA in situ) PMID:32776944
- tmc1: (Larval:Day 4, RNA in situ) PMID:42031255; (Larval:Day 5, RT-PCR) PMID:25114259
- tmc2a: (Larval:Day 4, RNA in situ) PMID:42031255; (Larval:Day 5, RT-PCR) PMID:25114259
- tmc2b: (Larval:Protruding-mouth, RNA in situ) PMID:42031255; (Larval:Day 4, RNA in situ) PMID:42031255; 1 more
- tmc5: (Larval:Day 4, RNA in situ) PMID:42031255
- trim36: (Pharyngula:High-pec, RNA in situ); (Hatching:Long-pec, RNA in situ)
- trmu (tRNA 5-methylaminomethyl-2-thiouridylate methyltransferase): (Larval:Day 5, RNA in situ) PMID:30137487
- tubb4ba: (Hatching:Long-pec, RNA in situ); (Pharyngula:Prim-25, RNA in situ); 5 more
- txnb: (Larval:Day 5, RNA in situ) PMID:24706903
- unc119b: (Larval:Day 4, RNA in situ) PMID:31055152
- urp1: (Pharyngula:Prim-5, RNA in situ) PMID:39304174
- urp2: (Pharyngula:Prim-5, RNA in situ) PMID:39304174
- ush1c (Usher syndrome 1C): (Larval:Protruding-mouth, immunohistochemistry) PMID:21757509
- utrn: (Hatching:Long-pec, RNA in situ) PMID:18042440
- vamp8: (Pharyngula:Prim-15, RNA in situ); (Hatching:Long-pec, RNA in situ); 2 more
- vangl2: (Larval:Protruding-mouth, RNA in situ) PMID:17124170; (Larval:Day 6, RNA in situ) PMID:17124170
- vgll4b: (Larval:Protruding-mouth, RNA in situ) PMID:29454044; (Hatching:Long-pec, RNA in situ) PMID:29454044
- vtg3: (Pharyngula:High-pec, RNA in situ); (Hatching:Long-pec, RNA in situ)
- wasa: (Larval:Protruding-mouth, RNA in situ) PMID:18782862
- wasb: (Larval:Protruding-mouth, RNA in situ) PMID:18782862
- wdr44: (Hatching:Long-pec, RNA in situ) PMID:38191484
- wnt10a: (Larval:Day 5, RNA in situ) PMID:30681411; (Larval:Day 5, RNA in situ) PMID:32352377
- wnt11: (Larval:Day 5, RNA in situ) PMID:30681411
- wnt2: (Larval:Day 5, RNA in situ) PMID:30681411
- wu:fb71f10 (wu:fb71f10): (Hatching:Long-pec, RNA in situ)
- wu:fc18c07: (Larval:Protruding-mouth, RNA in situ); (Hatching:Long-pec, RNA in situ); 1 more
- wu:fc24e06: (Pharyngula:Prim-25, RNA in situ); (Larval:Protruding-mouth, RNA in situ); 1 more
- zbtb10: (Pharyngula:High-pec, RNA in situ); (Hatching:Long-pec, RNA in situ)
- zgc:110353: (Larval:Day 5, RNA in situ) PMID:24706903
- zgc:111983: (Pharyngula:High-pec, RNA in situ); (Hatching:Long-pec, RNA in situ)
- zgc:63569: (Pharyngula:High-pec, RNA in situ); (Hatching:Long-pec, RNA in situ)
- zgc:92313: (Pharyngula:High-pec, RNA in situ); (Pharyngula:Prim-25, RNA in situ); 5 more
- znf462: (Larval:Day 5, RNA in situ) PMID:24706903
- znf804a: (Pharyngula:Prim-25, RNA in situ) PMID:38850245

Further genes annotated to more specific terms (91):
adka, atf5b, atoh1b, atoh1c, atp1a1a.3, atp1b2b, bap1, cacna1da, capgb, casr, cav1, cc2d2a, cd74a, cfap68, cry3a, ctbp2a, dachb, def6a, dnmt1, dre-mir-182, ebf3a, emx2, etfa, fat1a, fat1b,
fndc7a, fndc7rs1, fthl28, gdf6a, gon4lb, grhl2b, gstp1.2, hcn1, hebp2, ier2b, ift46, il6, il6r, il6st, ildr1b, isl1a, itga8, kcnn1b, krt15, lfng, lpar2b, manf, ms4a17a.11, myo6b, ndrg2,
ndrg3b, neurod1, notch1a, ntrk2b, ovgp1, pdzd7a, pou4f3, prdx2, prox1a, rab11ba, rer1, rnpc3, ruvbl2, s1pr2, scn1ba, scrib, sema3d, seta, setb, sfrp1a, slc12a5b, slc25a3b, slc71a1-1, socs3a, st3gal1l,
synj1, tgfb1a, thraa, tmem184a, tnfrsfa, tnfsf10, tnfsf10l3, tnks1bp1, tomt, trpv4, tspan1, vangl1, wnk1b, wu:fb60e10, wu:fb63c04, zfp36l1b
